# ATF5 (activating transcription factor 5)

Organism: Homo sapiens
Source: ChEA3 tissue library, circulatory
Content: genes co-expressed with the factor in samples of this tissue

Co-expressed genes (300):
SLC6A9 SLC1A5 GLIS2 MMP23A PODN PHGDH HPD SNHG32 PCK2 MFAP4 MMP23B ARL4D ASNS EPHB3 PCOLCE SOD3 CHAC1 PSAT1 TMEM59L ADM2 PODNL1 TMEM198 RAB3IL1 SOWAHD GGT7
CILP2 AVPI1 SERPINE2 RCOR2 JDP2 AC234582.1 ATP6V1B1 SLC1A7 LURAP1L CRLF1 ELOVL3 CALML6 TGM1 ASS1 CTIF FNDC10 GLI1 COL1A1 SERPINF1 PKDCC TAFA5 PRRX2 TSKS TMEM200B INHA
NRSN2 PGRMC2 OLFML3 NFE2 C1R PDLIM2 CPA1 ERICH2 HDDC2 UBE2E2 YARS1 TBC1D20 PRRT1 C1orf198 TRIB3 SVEP1 PMM1 PIGT FAM86EP ARID3C ADH1A GSTM4 SMARCD3 CDK20 DNPEP
FZD2 VASN NENF TRH GARS1 FBLN1 HSPB6 MRGPRF INAFM1 RARRES2 ITM2C GS1-259H13.13 NTF4 TM6SF2 THBS3 SESN2 PRR16 CD248 CEMIP FMOD SMIM10L2B RAP2CP1 YBEY ECM1 MXRA8
COPZ2 PPDPF EPS8L2 EFEMP2 RAB34 IGFBP4 COL6A1 AK8 C1orf53 COL6A2 VSIR INHBE GJC2 KCTD11 FBLN5 LMO4 STAC3 SH2D4A MARS1 LHPP PRPH2 POLE4 RP11-114M1.3 TMEM190 CCDC42
RP11-295K3.1 XAGE2 BST1 LRRC23 OSR1 IER5L CPZ APOM CMKLR2 LRRN4CL ARNT2 VTN SLC7A5 MEIS3 RNF187 PGM1 POLR3H INHBC MORN4 ORMDL3 ITGBL1 NGF IL20RB SORBS3 NXPH4
PRDX5 HEBP1 KCNIP3 CREB3L1 PSG5 SNX21 CARS1 LRRC42 MFF TESK1 C20orf141 SARS1 TEAD3 TOR3A MTFR1L PRPS1 MANBAL BET1L MGMT GREM2 C1orf122 CRABP2 DYNLL2 FRMPD4 PRAF2
BCL3 RNF185 SERPING1 LY6E TFE3 SIAH2 NNMT EYA2 TSEN15 CCDC80 HHIPL2 ADAM33 LARP6 MYOC FBLN2 AIFM2 C22orf46P AC138969.4 UBAP1 SLC3A2 RP4-740C4.5 SECTM1 CUEDC1 SYDE1 ALDH9A1
MSC KAZALD1 C1S ASB5 BIRC7 TMEM8B MUC1 RNH1 PPME1 SELENOM NUMBL PNCK HIGD1AP11 DACT1 ELANE ECI1 SIX5 RP11-301M17.1 XPNPEP2 KCNK4 NFIX SDC3 ISLR MLF2 SEMA3B
RP11-48O20.5 ANKRD13A FGF11 RAB24 NAALADL1 RARG ZNF239 RNF112 FAIM2 TNXB SHBG ALDH1L2 GSX2 ZFAND3 MFGE8 SDC4 CTAGE1 B3GNT9 TTC7A CTB-60B18.23 LOC102724560 R3HDM4 HR MTHFD2 CTF1
LRRC73 UBAC2 TADA3 RAD23B OR13J1 RING1 ADAMTSL5 MYBPH CCDC74B RP11-168A11.4 SLC13A3 FGF9 PLAC9 PCDHGC3 LCNL1 PTPRQ COL16A1 GCK TMEM31 CTSA TMEM119 ACOT2 RHOD GMPPA GPC1
EMD CLCNKA UNC5B CCDC9 FAAP20 WDR45 CD81 SSH3 ASIC1 ROR1 MAP6 ANGPTL2 ALG3 SLC26A10P PPP1R1B SNTA1 RSPO1 OR7E28P ADH5 MAPK15 TMEM9 CCL27 CLEC11A THY1 CYTH3
